# Autosome Abnormalities

Organism: Homo sapiens
Source: DisGeNET, curated associations
Class: Cell or Molecular Dysfunction

Associated genes (16):
- NAT1 (N-acetyltransferase 1): score 0.30; CTD; 1 papers
- CDK6 (cyclin dependent kinase 6): score 0.30; CTD; 1 papers
- EPAS1 (endothelial PAS domain protein 1): score 0.30; CTD; 1 papers
- ERCC1 (ERCC excision repair 1, endonuclease non-catalytic subunit): score 0.30; CTD; 1 papers
- GSTM1 (glutathione S-transferase mu 1): score 0.30; CTD; 2 papers
- GSTP1 (glutathione S-transferase pi 1): score 0.30; CTD; 1 papers
- GSTT1 (glutathione S-transferase theta 1): score 0.30; CTD; 3 papers
- KMT2A (lysine methyltransferase 2A): score 0.30; CTD; 1 papers
- MYCN (MYCN proto-oncogene, bHLH transcription factor): score 0.30; CTD; 1 papers
- OGG1 (8-oxoguanine DNA glycosylase): score 0.30; CTD; 1 papers
- SULT1A2 (sulfotransferase family 1A member 2): score 0.30; CTD; 1 papers
- SULT1A1 (sulfotransferase family 1A member 1): score 0.30; CTD; 1 papers
- XPC (XPC complex subunit, DNA damage recognition and repair factor): score 0.30; CTD; 1 papers
- XRCC4 (X-ray repair cross complementing 4): score 0.30; CTD; 1 papers
- UBE2C (ubiquitin conjugating enzyme E2 C): score 0.30; CTD; 1 papers
- POT1 (protection of telomeres 1): score 0.30; CTD; 1 papers

UMLS: C0004403
